# maturity-onset diabetes of the young type 11

Organism: Drosophila melanogaster
Source: Alliance of Genome Resources disease annotations
Evidence codes: IEA electronic annotation

A maturity-onset diabetes of the young that has material basis in heterozygous mutation in the BLK gene on chromosome 8p23-p22.

Associated genes (1):
- Src42A (Src oncogene at 42A): implicated via orthology, IEA based on BLK (Hsa)

Identifier: DOID:0111109
Synonyms: BLK-related condition; MODY11
Parent terms: is a maturity-onset diabetes of the young
